Pelvic Pain
Homo sapiens, Enrichr library DisGeNET

Set type: genes associated with a disease
Resource: https://www.disgenet.org

Genes (9):
- CYP19A1 (cytochrome P450 family 19 subfamily A member 1)
- IL1B (interleukin 1 beta)
- IFNG (interferon gamma)
- IL6 (interleukin 6)
- IL17A (interleukin 17A)
- IL1R2 (interleukin 1 receptor type 2)
- SOD2 (superoxide dismutase 2)
- ATN1 (atrophin 1)
- LGALS9 (galectin 9)
